Set: BL7432 (ZNF326)
Species: Homo sapiens
Database: Harmonizome dataset NURSA Protein Complexes
Set type: protein complex
Association: protein-protein complex associations by identification of protein in complex recovered using IP-MS
Measurement: protein complex by immuno-precipitation followed by mass spectrometry

Genes (304):
ACTG1, ACTG2, ACTL6A, ACTR2, AHCTF1, AHNAK, AKAP8, AKAP8L, ANLN, ANXA2, API5, B3GLCT, BAZ1B, BLM, BUB3, C4B, CBX8, CCAR1, CCAR2, CCT2, CCT7, CCT8, CDK9, CEP170, CHD1,
CHD3, CHD4, CHD5, CHD8, CHTOP, CKAP5, CLASP1, CLASP2, CNOT1, CNOT7, CNOT9, COIL, CPSF1, CRBN, CSE1L, CSTA, CTNND1, DCD, DDB1, DDIT4, DDX17, DDX19A, DDX23, DDX39A, DDX3Y,
DDX46, DDX5, DDX52, DHX15, DIAPH1, DIDO1, DMAP1, DNAJA1, DNM2, DSP, DYNC1H1, EEF1A1, EEF1A2, EEF1B2, EEF1D, EEF1G, EFCAB5, EFTUD2, EIF2AK1, EIF3G, EIF4A1, EIF4A2, EIF4A3, EIF4G1, ELAVL1,
ELF2, ELOA, EP400, EWSR1, EXOSC6, FABP5, FBL, FEN1, FIP1L1, FNBP4, FRYL, FUS, FYTTD1, GATAD2B, GCN1, GIGYF2, GPN3, GTF2I, GTF3C1, GTF3C2, GTF3C5, GTSE1, HAPLN4, HDAC1, HDAC3,
HDLBP, HEATR1, HNRNPA0, HNRNPA1, HNRNPA2B1, HNRNPA3, HNRNPAB, HNRNPD, HNRNPF, HNRNPH1, HNRNPH3, HNRNPK, HNRNPM, HNRNPR, HNRNPU, HNRNPUL1, HNRNPUL2, HRNR, HSP90AB1, HSPA1B, HSPA1L, HSPA2, HSPA5, HSPA6, HSPA8,
HSPB1, HSPD1, HUWE1, INTS1, IPO5, IQGAP1, JMJD1C, KHDRBS1, KHSRP, KIF11, KIF22, KIF23, KIF2C, KIFC1, KNSTRN, KPNA2, LAS1L, LMNA, LRRN1, LUZP1, MAD1L1, MAGED2, MAP2K2, MATR3, MED29,
MKI67, MRE11, MSH6, MTA2, NCOR1, NDRG1, NOLC1, NONO, NOP56, NPM1, NTPCR, NUMA1, NUP153, PARP1, PBRM1, PCBP1, PCBP2, PCBP3, PDCD10, PDS5A, PHF3, PHGDH, PIAS1, PKP3, PLIN3,
PNO1, POLDIP3, POLR1A, POLR1B, POLR2A, POLR2E, PPP1R10, PRDX1, PRDX6, PRKDC, PRMT5, PRPF6, PRPF8, PRRC2C, PSMA5, PSMC6, PTBP1, PWP2, QKI, RACGAP1, RAD50, RALY, RAN, RANBP2, RANGAP1,
RAVER1, RBM10, RBM14, RBM39, RBM4, RBM7, RBMX, RFC1, RFC2, RFC3, RFC4, RFC5, RGPD4, RIF1, RIN1, RPA2, RPLP0, RPRD2, RPS3, RPS8, RRBP1, RRM2, RRN3, RUVBL1, RUVBL2,
SBNO1, SCAF8, SCYL2, SEC16A, SEPTIN2, SEPTIN9, SETX, SF3B1, SF3B3, SF3B4, SFPQ, SKIC2, SLTM, SMARCA5, SMARCC2, SMC1A, SMC2, SMC3, SNRPA, SNRPA1, SNRPN, SNX8, SP1, SRP68, SRRM2,
SUPT7L, SYAP1, SYNCRIP, TAF10, TAF6, TAF6L, TAF9, TARDBP, TASOR, TBC1D20, TBL1XR1, TBL3, TCOF1, TGIF2, TIAL1, TMPO, TOP2A, TOP2B, TOPBP1, TPX2, TRIM21, TRIM28, TRIP13, TUBA1C, TUBA3E,
TUBB, TUBB2A, TUBB4B, TUBB6, TUBB7P, U2AF1, U2SURP, UBA52, UBAP2L, UBTF, USO1, VIM, WAPL, WDR36, WDR5, WDR82, WIZ, WRNIP1, XPO1, YWHAE, YWHAG, YWHAZ, ZBTB21, ZBTB43, ZCCHC8,
ZNF148, ZNF318, ZNF326, ZNF638
